Glomerular Hyperfiltration
Mus musculus, Rat Genome Database disease ontology annotations

An increase in the glomerular filtration rate (GFR) that is associated with type 1 diabetes mellitus, pregnancy, kidney diseases, blood disorders, obesity, and others.

Identifier: DOID:9002179
Parent terms: is a Glomerular Diseases
Evidence codes: IEP expression pattern

Genes annotated directly (1):
- Srsf7 (serine and arginine-rich splicing factor 7): IEP PMID:10432394
